# 3-dehydroquinate dehydratase activity

Organism: Escherichia coli K-12
Source: Gene Ontology annotations
Aspect: molecular function
Evidence codes: IBA biological aspect of ancestor; IDA direct assay; IEA electronic annotation

Catalysis of the reaction: 3-dehydroquinate = 3-dehydroshikimate + H2O.

Genes annotated directly (1):
- aroD (3-dehydroquinate dehydratase): enables, IDA PMID:2950851; IDA PMID:7592767; IEA; IBA

Identifier: GO:0003855
Parent terms: is a hydro-lyase activity
